Organism: Homo sapiens
Source: Enrichr library Rare Diseases AutoRIF ARCHS4 Predictions
Set type: genes associated with a disease
Resource: https://amp.pharm.mssm.edu/geneshot/

Genes (200):
BSG, PES1, WDR46, ATAD3A, POLR2E, STX10, GRK6, TRMT61A, PSME3, SRRT, TUFM, TRABD, NANS, XAB2, DPP7, MCM2, RAB1B, TMEM109, CDC20, SSNA1, MRPL37, ZNF787, KEAP1, RCC1, LRRC59,
RAVER1, NUDC, PPP6R1, DCAF15, TAGLN2, SYNGR2, MRPL12, CLUH, DNM2, FASTKD4, TK1, NELFB, HDAC1, FADD, CAPN1, U2AF2, CCDC86, PHF19, NAA10, GFUS, MCM5, LMAN2, PSMD3, HM13, ISOC2,
TALDO1, SNRPA, EIF5A, BLVRB, AK2, PPIA, PPP1R14B, PKMYT1, ARMC6, CYC1, INTS5, PHB2, MOGS, ZDHHC5, HSF1, EIF4H, AUP1, FARSA, RBM14, MCM7, NME2, SMPD4, GET3, IPO4, GPS1,
CFL1, NUP62, AKT1S1, RAB5C, MRPL28, FEN1, PRCC, BABAM1, APRT, RNF167, PRMT1, IRAK1, C1QBP, TMED9, EIF4G1, PYCR2, OGFR, TOMM40, DDX39A, MRPL4, EEF1D, GRWD1, SDF4, NOP2, UPF1,
CORO1B, AP1B1, FPGS, SLC25A10, COASY, PPP4C, HDGF, PPP1CA, EIF6, SLC10A3, SLC4A2, PPAN, STIP1, IKBKG, SRM, NOC2L, GNB2, NDOR1, VARS1, UBL4A, ZNF598, TRIM28, BRMS1, SZRD1, MAF1,
SMARCD2, PPIF, SF3B4, CCDC71, EIF3B, LONP1, DHX37, PRPF19, WDR1, SLC25A6, DYNC2I2, OAZ1, PRELID1, IMPDH1, ALYREF, MDH2, PTGES2, TUBB4B, MRPS34, SART1, SLC43A3, E2F1, BAK1, ARAF, AHCY,
RPL8, NCLN, ANAPC2, HNRNPF, ARPC1B, ADRM1, NOP14, AURKAIP1, CDC37, UNC93B1, WDR5, MYBBP1A, RPL29, DDX54, DDX56, RPUSD1, ANXA11, SLC1A5, RRS1, SNRPB, CHMP1A, RAB35, TRAP1, APH1A, PFN1,
IFRD2, PHB1, PTBP1, RRP7A, POLD1, TPD52L2, CCT7, RBM42, MYBL2, STXBP2, RALY, TRAF7, BAX, FBL, GATAD2A, PA2G4, POLD2, RNH1, EIF3G, TKT, BCAP31, TMEM250, WDR4, KLF16, RRP9

Gene list: Dyskeratosis congenita X-linked
